# ventricular cardiac muscle tissue morphogenesis

Organism: Gallus gallus
Source: Gene Ontology annotations
Aspect: biological process
Evidence codes: IBA biological aspect of ancestor; IEA electronic annotation

The process in which the anatomical structures of cardiac ventricle muscle is generated and organized.

Genes annotated directly (1):
- MYBPC3 (myosin binding protein C3): involved in, IBA; IEA

Genes annotated directly: involved in, IEA (9):
- BMP10 (bone morphogenetic protein 10)
- HAND1 (heart and neural crest derivatives expressed 1)
- ISL1 (ISL LIM homeobox 1)
- MYH7 (myosin, heavy chain 7, cardiac muscle, beta)
- MYL2 (myosin, light chain 2, regulatory, cardiac, slow)
- MYL3 (myosin, light chain 3, alkali; ventricular, skeletal, slow)
- PKP2 (plakophilin 2)
- PROX1 (prospero homeobox 1)
- TNNT2 (troponin T2, cardiac type)

Further genes annotated to more specific terms (13):
ZFPM2, NOG, NOTCH1, LRP2, TGFB2, DSP, BMPR1A, DLL4, NRG1, MED1, NKX2-5, POU4F1, RBPJ

Identifier: GO:0055010
Synonyms: cardiac ventricle muscle morphogenesis; ventricular heart muscle morphogenesis
Parent terms: is a cardiac muscle tissue morphogenesis; part of cardiac ventricle morphogenesis; part of ventricular cardiac muscle tissue development
Child terms with annotated genes: right ventricular cardiac muscle tissue morphogenesis (2); ventricular trabecula myocardium morphogenesis (7); ventricular compact myocardium morphogenesis (5)
